Compound: haloperidol
Species: Homo sapiens
Database: DSigDB
Evidence: text mining of abstracts

Genes named with it (62):
- AATF (apoptosis antagonizing transcription factor): PMID 21056464, 21912241, 22297160, 21394715, 21328305, 24779187
- ACHE (acetylcholinesterase (Yt blood group)): PMID 21389938, 20072119, 21913739, 22189635, 24956443, 23095989
- ACIN1 (apoptotic chromatin condensation inducer 1): PMID 21780642, 22713547, 21834615, 22093169, 20149807, 24965811
- AGT (angiotensinogen): PMID 22949534, 23718847, 22718887, 23064712, 20550533, 24352019
- ANG (angiogenin): PMID 22718887, 21993890, 24694383, 22889560, 21112947
- AQP2 (aquaporin 2): PMID 21993890, 21993890, 22452789, 22452789, 22149452, 22149452
- ATP8A2 (ATPase phospholipid transporting 8A2): PMID 23688188, 20122962, 21514419, 24277040, 22516552, 23761667
- BCL2 (BCL2 apoptosis regulator): PMID 21391684, 24859932, 19579000, 21663752, 21324201, 24175544
- BDNF-AS (BDNF antisense RNA): PMID 20218789, 20218789, 20554863, 20554863, 20623106, 21423116
- BORA (BORA aurora kinase A activator): PMID 22157143, 24949569, 22970762, 22476004, 19995568, 19840815
- CA3 (carbonic anhydrase 3): PMID 21250933, 22999925, 23431025, 24069608, 22817643, 20015293
- CASP3 (caspase 3): PMID 20047531, 21076901, 22521713, 21328015, 21878360, 22945197
- CD52 (CD52 molecule): PMID 21890589, 23729562, 22154580, 20813116, 21420906
- CDT1 (chromatin licensing and DNA replication factor 1): PMID 22300294, 22300294, 24823390, 23737243, 23737243, 23983947
- CNR1 (cannabinoid receptor 1): PMID 23110135, 22558109, 23791616, 20555313, 20107430, 20107430
- CYGB (cytoglobin): PMID 20491279, 22910806, 24645119, 20856845, 23106957, 22358097
- CYP2C8 (cytochrome P450 family 2 subfamily C member 8): PMID 24088126, 22309430, 20491279, 22433979, 20305604, 21424825
- CYREN (cell cycle regulator of NHEJ): PMID 24337599, 22260975, 20803964, 23880570, 23154926, 25021046
- DDR2 (discoidin domain receptor tyrosine kinase 2): PMID 20681354, 22834980, 22932229, 23295003, 20167232, 21512504
- DECR1 (2,4-dienoyl-CoA reductase 1): PMID 22140041, 23539731, 24990667, 21421657, 23812385, 23934573
- EFEMP2 (EGF-like fibulin extracellular matrix protein 2): PMID 20651832, 21839137, 20346631, 20305752, 23728937
- EGF (epidermal growth factor): PMID 22592505, 21471224, 23467299, 23632456, 21943960, 23142770
- EGFR (epidermal growth factor receptor): PMID 21199998, 23632456, 24658464, 23142770, 24552586
- EPHB2 (EPH receptor B2): PMID 21839137, 24658464, 21943960, 23142770, 24203573, 21055435
- GCH1 (GTP cyclohydrolase 1): PMID 21240369, 23850224, 24446918, 22659308, 21396352, 21932041
- GFAP (glial fibrillary acidic protein): PMID 23321059, 21423116, 23994921, 23911257, 22960606
- GRIN2B (glutamate ionotropic receptor NMDA type subunit 2B): PMID 22561101, 19856012, 22072817, 22195173, 20859245
- GRM2 (glutamate metabotropic receptor 2): PMID 21733235, 21057775, 21558435, 21505039, 24099265, 24650558
- HAL (histidine ammonia-lyase): PMID 21341921, 22031266, 20452043, 22244831, 21402722, 23162479
- HK1 (hexokinase 1): PMID 22122450, 22433979, 22433979, 20210726, 21561794, 21561794
- HLP (hyperkeratosis lenticularis perstans): PMID 23077486, 23609398, 21998445, 20856845, 23106957, 22066308
- HOMER1 (homer scaffold protein 1): PMID 20598711, 20147574, 20304506, 20652539, 20652539, 21055435
- HTR2A (5-hydroxytryptamine receptor 2A): PMID 21190911, 21874578, 21360098, 23678596, 24309097, 23954911
- HTR4 (5-hydroxytryptamine receptor 4): PMID 22592505, 23473811, 23791616, 22615592, 24045116, 24275076
- HTT (huntingtin): PMID 20031235, 22916213, 20305042, 23219987, 23757186
- IDE (insulin degrading enzyme): PMID 22001305, 22435049, 22975849, 21893111, 23188793, 21663752
- IL4 (interleukin 4): PMID 24465251, 21196914, 21196914, 22268679, 21592521
- IL6 (interleukin 6): PMID 20231081, 20231081, 22154580, 23246638, 23981042, 21592521
- INS (insulin): PMID 24602412, 23321805, 21680697, 23356730, 19906788, 23696036
- LDHA (lactate dehydrogenase A): PMID 22390943, 22740543, 21324201, 24175544, 24392181, 21220915
- MAOB (monoamine oxidase B): PMID 21240369, 23994921, 22983620, 23538078, 22525823, 22525823
- MAPK3 (mitogen-activated protein kinase 3): PMID 20486560, 21989809, 23063941, 23063941, 20181299, 21943960
- NGF (nerve growth factor): PMID 23551242, 22485209, 22945197, 19579000, 24128677
- NPPB (natriuretic peptide B): PMID 21424825, 23064712, 23809512, 22452789, 22149452
- NR3C2 (nuclear receptor subfamily 3 group C member 2): PMID 21814207, 22949534, 21199998, 23539731, 21617142, 22072104
- NR4A1 (nuclear receptor subfamily 4 group A member 1): PMID 23551242, 23324997, 21524335, 21932041, 21932041, 24440754
- NRG1 (neuregulin 1): PMID 20526724, 20526724, 21779725, 23632456, 19856012, 19856012
- P2RY2 (purinergic receptor P2Y2): PMID 22336245, 20031235, 21496455, 21524335, 20516364, 22525823
- PDE10A (phosphodiesterase 10A): PMID 24690597, 24690597, 22892116, 22147257, 22147257, 21742809
- PLXNA3 (plexin A3): PMID 21846496, 24161891, 24003857, 24003306, 20346369
- PPP1R1B (protein phosphatase 1 regulatory inhibitor subunit 1B): PMID 20682746, 24790185, 20720111, 21808606, 23643747, 24747358
- PR@: PMID 20199581, 23773859, 24507458, 24638424, 24645119, 21971903
- PRCP (prolylcarboxypeptidase): PMID 22157143, 22970762, 22476004, 21640736, 20045056, 22452789
- PRDX2 (peroxiredoxin 2): PMID 21941849, 20072119, 23385580, 21399480, 19835666, 21211548
- PRL (prolactin): PMID 21533991, 18755817, 20142302, 22371013, 23131886, 21733233
- REG3A (regenerating family member 3 alpha): PMID 20882060, 21316929, 21277173, 24275076, 24275076, 19915480
- SLC25A20 (solute carrier family 25 member 20): PMID 22949534, 22152247, 24956443, 21324201, 21211548
- SLC6A3 (solute carrier family 6 member 3): PMID 22081145, 23159778, 21060884, 24604911, 21941849, 20006648
- SLC7A1 (solute carrier family 7 member 1): PMID 21035474, 22750274, 20531975, 20645751, 22136413, 23728937
- TACR2 (tachykinin receptor 2): PMID 23371490, 22331262, 19896709, 21856408, 24411738, 23465625
- TNFRSF13C (TNF receptor superfamily member 13C): PMID 20347267, 20859110, 22075740, 22544006, 22530136, 22271354
- ZNF234 (zinc finger protein 234): PMID 23357084, 20105432, 22842765, 24392181, 21220915
